Relations of Homo sapiens PTCD1 in curated interaction databases, through Pathway Commons

PTCD1 interacts with AARS2 (BioGRID) [PMID 33961781]; ABT1 (BioGRID) [PMID 33961781]; ACSM5 (BioGRID) [PMID 33961781]; AK4 (BioGRID) [PMID 33961781]; ALDH6A1 (BioGRID) [PMID 33961781]; AMACR (BioGRID) [PMID 33961781]; ANLN (BioGRID) [PMID 31586073]; APOBEC3D (IntAct/BioGRID) [PMID 28514442, 33961781]; ATP5F1B (IntAct) [PMID 28892042]; AURKAIP1 (IntAct/BioGRID) [PMID 29568061]; BIRC5 (DIP) [PMID 27389535]; C1QBP (IntAct) [PMID 28892042]; C20orf96 (BioGRID) [PMID 33961781]; CARD10 (IntAct/BioGRID) [PMID 32296183]; CBX6 (BioGRID) [PMID 33961781]; CDX1 (IntAct/BioGRID) [PMID 28514442, 33961781]; CFTR (IntAct) [PMID 35156780, 36012204]; CLPP (DIP) [PMID 27389535]; COQ7 (DIP) [PMID 27389535]; CUL7 (BioGRID) [PMID 31343991]; DDX28 (IntAct/BioGRID) [PMID 28514442, 28892042, 33961781]; DLAT (IntAct) [PMID 28892042]; DLD (IntAct) [PMID 28892042]; DLST (IntAct) [PMID 28892042]; DNAJC19 (DIP) [PMID 27389535].
PTCD1 interacts with DNAJC28 (BioGRID) [PMID 33957083]; DUSP1 (IntAct/BioGRID) [PMID 31980649]; ERAL1 (IntAct) [PMID 28892042]; ESR1 (IntAct/BioGRID) [PMID 31527615]; ESR2 (BioGRID) [PMID 29509190]; FAHD1 (BioGRID) [PMID 33961781]; FAM120A (BioGRID) [PMID 33961781]; FASTKD2 (IntAct/BioGRID) [PMID 28514442, 28892042, 33961781]; FASTKD3 (IntAct) [PMID 20869947]; FBXW11 (IntAct/BioGRID) [PMID 25515538, 28514442, 33961781]; FHIP2B (IntAct) [PMID 34882091]; FKBP7 (IntAct/BioGRID) [PMID 32296183]; FPGS (BioGRID) [PMID 33961781]; GADD45GIP1 (BioGRID) [PMID 33961781]; GATB (BioGRID) [PMID 33961781]; GEMIN4 (IntAct/BioGRID) [PMID 32296183]; GFM2 (BioGRID) [PMID 33961781]; GLI4 (BioGRID) [PMID 33961781]; GPX4 (DIP) [PMID 27389535]; GTPBP10 (BioGRID) [PMID 33961781]; GUF1 (BioGRID) [PMID 33961781]; H1-1 (BioGRID) [PMID 26186194]; H2AC11 (BioGRID) [PMID 33961781]; H2AC13 (BioGRID) [PMID 33961781]; H2AC15 (BioGRID) [PMID 33961781].
PTCD1 interacts with H2AC16 (BioGRID) [PMID 33961781]; H2AC17 (BioGRID) [PMID 33961781]; HADHA (IntAct) [PMID 28892042]; HNRNPA1 (IntAct/BioGRID) [PMID 22446626, 26186194, 28514442, 33961781]; HNRNPC (BioGRID) [PMID 33961781]; HNRNPCL1 (BioGRID) [PMID 33961781]; HNRNPU (BioGRID) [PMID 22939629, 33961781]; HNRNPUL2 (BioGRID) [PMID 33961781]; HSCB (BioGRID) [PMID 33957083]; HSPA5 (IntAct) [PMID 28892042]; HSPA9 (IntAct) [PMID 28892042]; HSPD1 (IntAct/BioGRID) [PMID 28892042, 29568061]; IGF2BP3 (BioGRID) [PMID 33961781]; ILF2 (BioGRID) [PMID 26186194, 33961781]; ILF3 (BioGRID) [PMID 22939629]; KIF14 (BioGRID) [PMID 31586073]; LARS2 (BioGRID) [PMID 33961781]; LIN28A (BioGRID) [PMID 24778252, 33961781]; LIN28B (BioGRID) [PMID 24778252, 33961781]; LRPPRC (IntAct) [PMID 28892042]; MALSU1 (IntAct/BioGRID) [PMID 28892042, 33961781]; MAP7 (BioGRID) [PMID 33961781]; MCAT (IntAct/BioGRID) [PMID 28892042, 33961781]; MCM2 (BioGRID) [PMID 25963833]; MGST3 (IntAct) [PMID 29568061].
PTCD1 interacts with MIEF1 (IntAct) [PMID 28892042]; MOV10 (BioGRID) [PMID 22658674]; MRM1 (BioGRID) [PMID 29568061]; MRM2 (BioGRID) [PMID 33961781]; MRM3 (IntAct) [PMID 28892042]; MRPL13 (BioGRID) [PMID 33961781]; MRPL2 (BioGRID) [PMID 33961781]; MRPL30 (BioGRID) [PMID 33961781]; MRPL39 (IntAct/BioGRID) [PMID 26186194, 28514442, 33961781]; MRPL4 (IntAct/BioGRID) [PMID 26186194, 28514442, 33961781]; MRPL42 (BioGRID) [PMID 33961781]; MRPL44 (BioGRID) [PMID 33961781]; MRPL50 (IntAct/BioGRID) [PMID 28514442, 33961781]; MRPL51 (BioGRID) [PMID 33961781]; MRPL52 (BioGRID) [PMID 33961781]; MRPL58 (IntAct/BioGRID) [PMID 20186120]; MRPS17 (BioGRID) [PMID 33961781]; MRPS18A (BioGRID) [PMID 33961781]; MRPS18B (BioGRID) [PMID 33961781]; MRPS25 (BioGRID) [PMID 33961781]; MRPS7 (BioGRID) [PMID 33961781]; MSI1 (BioGRID) [PMID 33961781]; MTERF3 (IntAct/BioGRID) [PMID 28892042, 33961781]; MTERF4 (IntAct) [PMID 28892042]; MTG2 (IntAct) [PMID 28892042].
PTCD1 interacts with MTIF2 (BioGRID) [PMID 33961781]; MTUS2 (IntAct/BioGRID) [PMID 32296183]; MYC (BioGRID) [PMID 35013218]; MYCN (BioGRID) [PMID 35013218]; NDUFAB1 (IntAct) [PMID 28892042]; NEIL1 (BioGRID) [PMID 33961781]; NFKBID (IntAct/BioGRID) [PMID 32296183]; NGRN (BioGRID) [PMID 33961781]; NNT (BioGRID) [PMID 22939629]; NOA1 (IntAct) [PMID 28892042]; NSUN4 (IntAct/DIP) [PMID 27389535, 28892042]; NUP42 (BioGRID) [PMID 33961781]; NXF1 (BioGRID) [PMID 22658674]; OGDH (IntAct) [PMID 28892042]; PABPC5 (BioGRID) [PMID 33961781]; PAIP1 (BioGRID) [PMID 33961781]; PDHA1 (IntAct) [PMID 28892042]; PDHB (IntAct) [PMID 28892042]; PDK1 (IntAct/BioGRID) [PMID 28892042, 29568061]; PDK2 (IntAct) [PMID 28892042]; PDK3 (IntAct) [PMID 28892042]; POLRMT (IntAct) [PMID 28892042]; PRKN (BioGRID) [PMID 35509820]; PRR3 (BioGRID) [PMID 33961781]; QRSL1 (BioGRID) [PMID 33961781].
PTCD1 interacts with RAB11B (DIP) [PMID 27389535]; RASL10B (BioGRID) [PMID 33961781]; RBM3 (BioGRID) [PMID 26472337]; RBM42 (IntAct/BioGRID) [PMID 28514442]; RBM47 (BioGRID) [PMID 33961781]; RBMS2 (BioGRID) [PMID 33961781]; RBMS3 (BioGRID) [PMID 33961781]; RBMX (IntAct/BioGRID) [PMID 26186194, 28514442, 33961781]; RCC1L (BioGRID) [PMID 33961781]; RECQL4 (BioGRID) [PMID 29229926]; RIOK1 (BioGRID) [PMID 21081503]; RPL26 (BioGRID) [PMID 33961781]; RPL6 (IntAct/BioGRID) [PMID 26186194, 28514442]; RPS2 (BioGRID) [PMID 33961781]; RPUSD4 (BioGRID) [PMID 33961781]; RYBP (IntAct/BioGRID) [PMID 34316702]; SHC2 (BioGRID) [PMID 33961781]; SHMT2 (BioGRID) [PMID 22658674]; SLIRP (IntAct) [PMID 28892042]; SOX2 (BioGRID) [PMID 34732716]; SRSF3 (BioGRID) [PMID 33961781]; SRSF4 (BioGRID) [PMID 33961781]; SRSF5 (BioGRID) [PMID 33961781]; SRSF6 (BioGRID) [PMID 33961781]; SRSF7 (BioGRID) [PMID 33961781].
PTCD1 interacts with SYP (IntAct/BioGRID) [PMID 32296183]; TFB1M (IntAct) [PMID 28892042]; TFIP11 (IntAct/BioGRID) [PMID 32296183]; TRA2A (IntAct/BioGRID) [PMID 26186194, 28514442, 33961781]; TRIM67 (BioGRID) [PMID 36215168]; TRMT61B (IntAct/BioGRID) [PMID 29568061]; TRUB2 (BioGRID) [PMID 33961781]; TSFM (BioGRID) [PMID 33961781]; UTP23 (BioGRID) [PMID 33961781]; VWA8 (BioGRID) [PMID 33961781]; YARS2 (IntAct/BioGRID) [PMID 28892042, 33961781]; YBX1 (IntAct/BioGRID) [PMID 25497084, 28892042, 33961781]; YBX2 (BioGRID) [PMID 33961781]; ZBTB47 (BioGRID) [PMID 33961781]; ZC3H3 (IntAct/BioGRID) [PMID 26186194, 28514442, 33961781]; ZC3HAV1 (BioGRID) [PMID 33961781]; ZNF324B (IntAct/BioGRID) [PMID 28514442, 33961781]; ZNF346 (BioGRID) [PMID 33961781]; ZNF777 (BioGRID) [PMID 33961781].